mucociliary clearance
Mus musculus, Gene Ontology annotations

The respiratory system process driven by motile cilia on epithelial cells of the respiratory tract by which mucus and associated inhaled particles and pathogens trapped within it are moved out of the airways.

Identifier: GO:0120197
Synonyms: mucociliary transport
Parent terms: is a respiratory system process; is a epithelial cilium movement involved in extracellular fluid movement
Aspect: biological process
Evidence codes: IEA electronic annotation; IGI genetic interaction; IMP mutant phenotype; ISO sequence orthology; ISS sequence or structural similarity

Genes annotated directly (13):
- Ccdc88c (coiled-coil domain containing 88C): acts upstream of or within, IMP PMID:33929515
- Cfap221 (cilia and flagella associated protein 221): acts upstream of or within, IMP (occurs in trachea epithelium) PMID:18039845; IMP (occurs in trachea epithelium) PMID:24360193; IGI with Cfap54 (occurs in nasal cavity epithelium) PMID:32704025; IGI with Cfap54 (occurs in paranasal sinus) PMID:32704025; 2 more
- Cfap43 (cilia and flagella associated protein 43): acts upstream of or within, IMP (occurs in tracheal epithelial cell; occurs in trachea epithelium) PMID:31884020
- Cfap54 (cilia and flagella associated protein 54): acts upstream of or within, IGI with Spef2 (occurs in nasal cavity epithelium) PMID:32704025; IGI with Spef2 (occurs in paranasal sinus) PMID:32704025; IGI with Cfap221 (occurs in nasal cavity epithelium) PMID:32704025; IGI with Cfap221 (occurs in paranasal sinus) PMID:32704025
- Dnah9 (dynein, axonemal, heavy chain 9): acts upstream of or within, IMP (occurs in multiciliated epithelial cell; occurs in trachea epithelium; occurs in 9+2 motile cilium) PMID:33347437
- Nek10 (NIMA (never in mitosis gene a)- related kinase 10): involved in, ISS; ISO
- Odad4 (outer dynein arm complex subunit 4): involved in, IEA
- Spag16 (sperm associated antigen 16): acts upstream of or within, IGI with Spag6l (occurs in lung) PMID:17323374
- Spag6l (sperm associated antigen 6-like): acts upstream of or within, IGI with Spag16 (occurs in lung) PMID:17323374
- Spef2 (sperm flagellar 2): acts upstream of or within, IMP (occurs in trachea epithelium) PMID:24360193; IGI with Cfap54 (occurs in nasal cavity epithelium) PMID:32704025; IGI with Cfap54 (occurs in paranasal sinus) PMID:32704025; IGI with Cfap221 (occurs in nasal cavity epithelium) PMID:32704025; 1 more
- Stard7 (StAR related lipid transfer domain containing 7): acts upstream of or within, IMP PMID:25980009
- Ttll1 (tubulin tyrosine ligase-like 1): acts upstream of or within, IMP (occurs in nose) PMID:29440671; IMP (occurs in nasal cavity respiratory epithelium) PMID:29440671
- Vangl1 (VANGL planar cell polarity 1): acts upstream of or within, IMP PMID:33929515
